Organism: Mus musculus
Source: miEAA, NPInter mature

microRNAs (2):
mmu-miR-590-5p, mmu-miR-493-3p

microRNA set: Rufy1
